Disease: conduct disorder
Species: Mus musculus
Database: Alliance of Genome Resources disease annotations
Description: A specific developmental disorder marked by a pattern of repetitive behavior wherein the rights of others or social norms are violated.
Identifier: DOID:12995
Synonyms: behavior disorder; conduct disorders
Parent terms: is a Attention Deficit and Disruptive Behavior Disorders
Evidence codes: IEA electronic annotation

Associated genes (4):
- Acp1 (acid phosphatase 1, soluble): implicated via orthology, IEA based on ACP1 (Hsa)
- Ar (androgen receptor): implicated via orthology, IEA based on AR (Hsa)
- Drd4 (dopamine receptor D4): implicated via orthology, IEA based on DRD4 (Hsa)
- Htr1b (5-hydroxytryptamine (serotonin) receptor 1B): implicated via orthology, IEA based on HTR1B (Hsa)
